microRNA set: Akap7
Species: Mus musculus
Database: miEAA, miRTarBase mature

microRNAs (29):
mmu-miR-466e-3p, mmu-miR-466h-5p, mmu-miR-669m-3p, mmu-miR-466a-3p, mmu-miR-448-3p, mmu-miR-466l-5p, mmu-miR-466o-3p, mmu-miR-466d-5p, mmu-miR-1b-5p, mmu-miR-362-5p, mmu-miR-19b-3p, mmu-miR-466j, mmu-miR-669f-3p, mmu-miR-669i, mmu-miR-297b-3p, mmu-miR-466p-3p, mmu-miR-136-5p, mmu-miR-466c-3p, mmu-miR-669j, mmu-miR-466m-3p, mmu-miR-466m-5p, mmu-miR-466b-3p, mmu-miR-466n-5p, mmu-miR-669m-5p, mmu-miR-466n-3p,
mmu-miR-466i-5p, mmu-miR-466d-3p, mmu-miR-467g, mmu-miR-466k
